Organism: Xenopus tropicalis
Source: Gene Ontology annotations
Aspect: molecular function
Evidence codes: IBA biological aspect of ancestor; IEA electronic annotation; ISS sequence or structural similarity

Genes annotated directly (1):
- elovl5: enables, IEA; ISS; IBA

Genes annotated directly: enables, IEA; IBA (7):
elovl4, elovl2, elovl7, elovl1, elovl6, elovl3, MGC115163

GO term: fatty acid elongase activity
Catalysis of the reaction: a very-long-chain acyl-CoA + H+ + malonyl-CoA = a very-long-chain 3-oxoacyl-CoA + CO2 + CoA. This reaction is the first (condensation) step of the four-step fatty acid elongation cycle in the endoplasmic reticulum that extends fatty acids of C-16 or longer with an additional 2-C unit.
Identifier: GO:0009922
Synonyms: elongation of very long chain fatty acids activity; ELOVL; very-long-chain 3-ketoacyl-CoA synthase; very-long-chain 3-oxoacyl-CoA synthase; very-long-chain beta-ketoacyl-CoA synthase
Parent terms: is a acyltransferase activity, transferring groups other than amino-acyl groups
